Organism: Drosophila melanogaster
Source: Gene Ontology annotations
Aspect: biological process
Evidence codes: IBA biological aspect of ancestor; IC inferred by curator; IDA direct assay; IEA electronic annotation; IMP mutant phenotype; ISS sequence or structural similarity; NAS non-traceable author statement

Genes annotated directly (63):
- APC10 (Anaphase Promoting Complex subunit 10): involved in, NAS PMID:17878237
- APC4 (Anaphase Promoting Complex subunit 4): involved in, NAS PMID:17878237; IEA
- APC7 (Anaphase Promoting Complex subunit 7): involved in, NAS PMID:17878237; IBA
- ari-1 (ariadne 1): involved in, IDA PMID:21900267; IEA
- bon (bonus): involved in, ISS PMID:19844164
- Cdc16 (Cell division cycle 16): involved in, NAS PMID:17878237; IBA
- Cdc23 (Cell division cycle 23): involved in, NAS PMID:17878237; IBA
- Cdc27 (Cell division cycle 27): involved in, NAS PMID:17878237; IBA
- CG11658 (uncharacterized protein): involved in, IBA; IEA
- CG17019 (uncharacterized protein): involved in, IMP (part of proteasome-mediated ubiquitin-dependent protein catabolic process) PMID:30247505
- CG6325 (uncharacterized protein): involved in, IEA; IBA
- Cul1 (Cullin 1): involved in, IC PMID:18698375; IC PMID:24068890; IDA PMID:26120032; IDA (part of negative regulation of smoothened signaling pathway) PMID:32467643; 2 more
- Cul2 (Cullin 2): involved in, IC PMID:18698375; IBA
- Cul3 (Cullin 3): involved in, IMP PMID:17880263; IC PMID:18698375; IDA PMID:26120032; IBA
- Cul4 (Cullin 4): involved in, IC PMID:18698375; IMP PMID:29930086; IBA
- Cul5 (Cullin 5): involved in, IC PMID:18698375; IBA; IEA
- dgrn (degringolade): involved in, IDA PMID:21343912
- Diap2 (Death-associated inhibitor of apoptosis 2): involved in, IDA PMID:23940367
- dx (deltex): involved in, IDA PMID:19000840; IEA
- eff (effete): involved in, IDA PMID:19906849; IEA; ISS PMID:1310935
- Fbw5 (F-box and WD repeat domain containing 5): involved in, IMP PMID:18381890; IEA
- Fbxl7 (F-box and leucine-rich repeat protein 7): involved in, IDA PMID:25256343
- fzr (fizzy-related): involved in, NAS PMID:17878237
- fzy (fizzy): involved in, NAS PMID:17878237
- gol (goliath): involved in, IMP PMID:23353890; IEA
- gzl (godzilla E3 ubiquitin protein ligase): involved in, IMP PMID:23353890; IEA
- Hakai (hakai): involved in, IDA PMID:19682089; IEA; ISS; IBA
- HERC2 (HECT and RLD domain containing protein 2): involved in, IEA; ISS; IBA
- Herc4 (HECT and RLD domain containing E3 ubiquitin ligase 4): involved in, IDA PMID:26125558; ISS; IBA
- ida (imaginal discs arrested): involved in, NAS PMID:17878237; IEA
- klhl10 (kelch like family member 10): involved in, IMP PMID:17880263
- lmgA (lemming A): involved in, NAS PMID:17878237; ISS; IBA
- mib1 (mind bomb 1): involved in, NAS PMID:15829515; IEA; IBA
- mib2 (mind bomb 2): involved in, IEA; IBA
- mr (morula): involved in, NAS PMID:17878237
- msl-2 (male-specific lethal 2): involved in, IDA PMID:23084835; IBA; IEA
- Mul1 (Mitochondrial E3 ubiquitin protein ligase 1): involved in, IMP PMID:24898855; IEA; ISS
- Nedd4 (Nedd4): involved in, IMP PMID:12165468; IDA PMID:15620649; IMP PMID:15620649; IMP PMID:17074801; 1 more
- ntc (nutcracker): involved in, IMP (part of positive regulation of mitophagy) PMID:37535686
- park (parkin): involved in, IDA PMID:17456438; IMP PMID:24898855; IMP PMID:24901221; IEA
- pic (piccolo): involved in, IDA PMID:18381890; IMP PMID:29930086; IEA
- POSH (Plenty of SH3s): involved in, IDA PMID:16179944; IEA
- rdx (roadkill): involved in, IMP PMID:16740475; IMP PMID:19164706; IDA PMID:26120032; IEA
- Roc1a (Regulator of cullins 1a): involved in, IDA PMID:12062088; IDA PMID:18698375; IBA; IEA
- Roc1b (Regulator of cullins 1b): involved in, IDA PMID:12062088; IDA PMID:18698375; IBA; IEA
- Roc2 (Regulator of cullins 2): involved in, IDA PMID:12062088; IDA PMID:18698375; IBA
- Sce (Sex combs extra): involved in, IMP PMID:22096074; IEA
- shtd (shattered): involved in, NAS PMID:17878237
- sina (seven in absentia): involved in, IDA PMID:18160715; IEA
- sip3 (septin interacting protein 3): involved in, IDA PMID:17170702; IEA
- slmb (supernumerary limbs): involved in, IMP PMID:24068890; IDA PMID:26120032; IDA (part of negative regulation of smoothened signaling pathway) PMID:32467643; IMP (has input kibra; part of SCF-dependent proteasomal ubiquitin-dependent protein catabolic process; part of negative regulation of hippo signaling) PMID:33555257
- Smurf (SMAD specific E3 ubiquitin protein ligase): involved in, IDA PMID:12754252; IDA PMID:21145463; IMP PMID:29438012; IEA
- sordd1 (suppression of retinal degeneration disease 1 upon overexpression 1): involved in, IMP PMID:33137101; IEA
- sordd2 (suppression of retinal degeneration disease 1 upon overexpression 2): involved in, IMP PMID:33137101; ISS; IEA
- STUB1 (STIP1 homology and U-box containing protein 1): involved in, IDA PMID:14610072; IEA
- Su(dx) (Suppressor of deltex): involved in, IEA; ISS PMID:10353900
- tn (thin): involved in, ISS PMID:23071324
- Uba1 (Ubiquitin activating enzyme 1): involved in, IMP PMID:18045837; IMP PMID:19366732; IDA PMID:23873149; IBA; 1 more
- Ubc10 (Ubiquitin conjugating enzyme 10): involved in, IDA PMID:21900267; IEA
- Ubr1 (Ubr1 ubiquitin ligase): involved in, ISS; IBA; IEA
- Ubr3 (Ubr3 ubiquitin ligase): involved in, IMP PMID:25146930; IBA; IEA
- Usp14 (Ubiquitin specific protease 14): involved in, IMP PMID:22937016
- Vhl (von Hippel-Lindau): involved in, IDA PMID:11006129; IEA

Genes annotated directly: involved in, IBA (14):
abo, Cand1, CG10646, CG11414, CG12477, CG12725, CG13442, CG17717, CG17721, CG5334, CG5347, Cul6, Mkrn1, tey

Genes annotated directly: involved in, IEA (60):
ago, ari-2, ben, Bre1, Bruce, Cbl, CG12362, CG14646, CG15097, CG17030, CG17754, CG2681, CG33144, CG34308, CG3473, CG42784, CG4502, CG5961, CG6966, CG7220, CG7275, CG7694, CG8141, CG9014, CG9426,
ctrip, dbo, DCAF12, elgi, Fancl, Fem-1, Fsn, hyd, Iru, KLHL18, Kpc1, l(2)dtl, Ltn1, mahj, Pex12, Rnf146, sinah, SkpA, SkpB, SkpC, SkpD, SkpE, SkpF, snama, Taf1,
Traf6, Trim9, Ubc2, Ubc4, Ubc6, Ubc84D, Ube4A, Ufd4, vih, Wdr24

Genes annotated directly: involved in, ISS (15):
CG10916 Pex10 Trc8 CG1317 CG5111 CG2574 CG13344 dor Nse1 CG5823 Cnot4 Vps11 mei-P26 Mrgn1 CG4325

Genes annotated directly: involved in, ISS; IBA (10):
CG11700, CG5555, mura, nopo, Rchy1, RNF220, RpL40, RpS27A, Ubi-p5E, Ubi-p63E

Genes annotated directly: involved in, IEA; ISS (9):
- CG13481 (uncharacterized protein)
- CG14983 (uncharacterized protein)
- CG17329 (uncharacterized protein)
- CG2218 (uncharacterized protein)
- CG31807 (uncharacterized protein)
- CG33552 (uncharacterized protein)
- mus302 (mutagen-sensitive 302)
- Prp19 (Pre-RNA processing factor 19)
- Ube4B

Genes annotated directly: involved in, ISS; IEA (10):
Lztr1, Hecw, Dora, CG8188, CG1812, ohgt, CG32847, HUWE1, dnr1, hiw

Shown not to apply (1):
- Nedd8 (Nedd8 ubiquitin like modifier): involved in, IBA

Complexes and other annotated entities (1):
- Anaphase-promoting complex: involved in, NAS PMID:17878237

Further genes annotated to more specific terms (41):
CG10254, CG10761, CG10862, CG11777, CG12099, CG14322, CG14435, CG14739, CG16781, CG17991, CG2924, CG3356, CG33981, CG40045, CG4080, CG5087, CG5440, CG7376, CG7656, CG7747, CG9855, Diap1, Fbxl4, gcl, l(3)73Ah,
LUBEL, morgue, neur, pall, Pex2, Pli, Rnf11, roq, Skp2, stc, Topors, Ubc7, Ubc87F, UbcE2H, Ube3a, Uev1A

GO term: protein ubiquitination
The process in which one or more ubiquitin groups are added to a protein.
Identifier: GO:0016567
Synonyms: protein ubiquitinylation; protein ubiquitylation
Parent terms: is a protein modification by small protein conjugation
Child terms with annotated genes: protein polyubiquitination (91); protein monoubiquitination (10); protein autoubiquitination (10)
